Organism: Canis lupus familiaris
Source: Gene Ontology annotations
Aspect: biological process
Evidence codes: IBA biological aspect of ancestor; IEA electronic annotation

Genes annotated directly (2):
- AZIN1 (antizyme inhibitor 1): involved in, IBA; IEA
- AZIN2 (antizyme inhibitor 2): involved in, IEA

GO term: positive regulation of polyamine transmembrane transport
Any process that activates or increases the frequency, rate or extent of polyamine transmembrane transport.
Identifier: GO:1902269
Synonyms: up regulation of polyamine transmembrane transport; up-regulation of polyamine transmembrane transport; upregulation of polyamine transmembrane transport
Parent terms: is a positive regulation of transmembrane transport; is a regulation of polyamine transmembrane transport
Regulates: positively regulates polyamine transmembrane transport
